Organism: Homo sapiens
Source: DisGeNET, curated associations
Class: Sign or Symptom

Associated genes (17):
- GCH1 (GTP cyclohydrolase 1): score 0.43; CTD; 1 papers
- ATP1A3 (ATPase Na+/K+ transporting subunit alpha 3): score 0.40; CTD; 1 papers
- COL6A3 (collagen type VI alpha 3 chain): score 0.40; CTD; 0 papers
- GNAL (G protein subunit alpha L): score 0.40; CTD; 1 papers
- TH (tyrosine hydroxylase): score 0.40; CTD; 1 papers
- PRKRA (protein activator of interferon induced protein kinase EIF2AK2): score 0.40; CTD; 0 papers
- THAP1 (THAP domain containing 1): score 0.40; CTD; 1 papers
- ANO3 (anoctamin 3): score 0.40; CTD; 0 papers
- ACTB (actin beta): score 0.30; CTD; 1 papers
- CHRNA4 (cholinergic receptor nicotinic alpha 4 subunit): score 0.30; CTD; 1 papers
- CYP2D6 (cytochrome P450 family 2 subfamily D member 6 (gene/pseudogene)): score 0.30; CTD; 1 papers
- TOR1A (torsin family 1 member A): score 0.30; CTD; 3 papers
- SCP2 (sterol carrier protein 2): score 0.30; CTD; 1 papers
- KMT2B (lysine methyltransferase 2B): score 0.30; CTD; 1 papers
- CIZ1 (CDKN1A interacting zinc finger protein 1): score 0.30; CTD; 1 papers
- SLC30A10 (solute carrier family 30 member 10): score 0.30; CTD; 1 papers
- SERAC1 (serine active site containing 1): score 0.30; CTD; 1 papers

Disease: Dystonia, Limb
UMLS: C0751093
